Organism: Homo sapiens
Source: miEAA, NPInter mature

microRNAs (72):
hsa-miR-103a-2-5p, hsa-miR-107, hsa-miR-1185-5p, hsa-miR-1257, hsa-miR-1260a, hsa-miR-1260b, hsa-miR-1287-5p, hsa-miR-1298-5p, hsa-miR-152-3p, hsa-miR-15a-3p, hsa-miR-15b-3p, hsa-miR-16-1-3p, hsa-miR-181a-3p, hsa-miR-181b-5p, hsa-miR-181c-3p, hsa-miR-181d-5p, hsa-miR-195-3p, hsa-miR-214-5p, hsa-miR-2355-5p, hsa-miR-298, hsa-miR-29a-3p, hsa-miR-30c-1-3p, hsa-miR-30c-2-3p, hsa-miR-3120-3p, hsa-miR-3125,
hsa-miR-323a-3p, hsa-miR-374b-3p, hsa-miR-375-3p, hsa-miR-377-3p, hsa-miR-380-3p, hsa-miR-384, hsa-miR-424-3p, hsa-miR-4251, hsa-miR-4257, hsa-miR-4262, hsa-miR-455-3p, hsa-miR-490-3p, hsa-miR-497-3p, hsa-miR-500a-3p, hsa-miR-503-5p, hsa-miR-508-3p, hsa-miR-512-3p, hsa-miR-514a-3p, hsa-miR-514b-3p, hsa-miR-518d-3p, hsa-miR-518e-3p, hsa-miR-518f-3p, hsa-miR-519a-3p, hsa-miR-519b-3p, hsa-miR-519c-3p,
hsa-miR-520a-3p, hsa-miR-520c-3p, hsa-miR-522-3p, hsa-miR-523-3p, hsa-miR-524-3p, hsa-miR-525-3p, hsa-miR-526a-5p, hsa-miR-543, hsa-miR-545-3p, hsa-miR-548p, hsa-miR-587, hsa-miR-646, hsa-miR-655-3p, hsa-miR-664a-3p, hsa-miR-670-5p, hsa-miR-6838-5p, hsa-miR-7-2-3p, hsa-miR-764, hsa-miR-875-3p, hsa-miR-877-3p, hsa-miR-892c-3p, hsa-miR-96-3p

microRNA set: PRDM4
